Organism: Homo sapiens
Source: MSigDB 2026.2.Hs, Human Phenotype Ontology

Members (170):
PGM2L1, RNU4-2, SOX2, LRRC7, HSD11B2, OTX2, LARP7, PRDM16, ASH1L, SMARCB1, PLA2G6, PREPL, SPEN, IRF4, ADNP, WFS1, LUZP1, MKRN3, HESX1, CASR, PAX4, PCSK1, NPHP3, PDSS1, AGPAT2,
CDC73, CLDN10, CYP11B1, AVP, MN1, NPHP1, ACAT1, CASZ1, SOX4, ZSCAN10, MBD5, FASTKD5, HSPG2, SMARCA4, KCNJ11, OFD1, SLC41A1, OCA2, CHD8, KCNJ5, BBS9, MAGEL2, ZSWIM6, KCNJ10, CRELD1,
PWAR1, SOX11, SCN4A, SMARCE1, BBS2, NEK8, AQP2, RFX7, PCDH19, SH2B1, KL, CTNS, PKHD1, GRN, ARID2, MAPT, NTRK2, LEP, BRAF, HPSE2, CLCNKB, NEXMIF, TRANK1, GABRD, ZNF699,
DZIP1L, MAN2B2, SOX3, MAN1B1, MYT1L, ARID1B, EZH2, CACNA1A, HNF1B, SNORD116-1, PPP2R5C, BSCL2, FGFR1, DPYD, ADCY3, SATB2, ALMS1, MMP23B, ZFX, GPR101, NKX2-1, CTNNB1, ARNT2, CYP11B2, GRB10,
ABCC8, INSR, PSEN1, CILK1, SLC2A3, KCNAB2, AVPR2, HTT, SKI, SLC5A2, INPP4A, MEN1, RNU2-2, TAF4, RERE, YY1, SNORD115-1, ACBD6, UBE4B, SUPT16H, SNRPN, HNF1A, ARID1A, IFT74, GNAS,
DNM1, ELP2, PWRN1, SLC12A3, SETD2, DPF2, CD4, NLRP3, HERC2, PRKCZ, UBE3A, CACNA1D, TMEM67, PACS1, KCNJ1, DCDC2, SYNGAP1, DHPS, PDPN, LEPR, SLC7A7, SRRM2, SMARCD1, ATP5F1B, NPAP1,
IL6, PROKR2, NDN, MEIS2, SIM1, LRIG2, UCP2, SLC25A13, NPHP4, BSND, FAM177A1, MC4R, LZTFL1, CISD2, CDK13, CLDN16, SMARCC2, SLC3A1, POMC, ATP10A

Gene list: HP_ABNORMAL_CONSUMPTION_BEHAVIOR
Abnormal consumption behavior. Recurrent abnormal consumption of food, liquids, or objects that could have negative consequences for the individual. []
Exact source: HP:0040202
